GO term: negative regulation of osteoclast proliferation
Species: Mus musculus
Database: Gene Ontology annotations
Description: Any process that decreases the rate, frequency, or extent of the multiplication or reproduction of osteoclasts, resulting in the expansion of an osteoclast cell population.
Identifier: GO:0090291
Parent terms: is a negative regulation of leukocyte proliferation; is a regulation of osteoclast proliferation
Regulates: negatively regulates osteoclast proliferation
Aspect: biological process
Evidence codes: IEA electronic annotation; IMP mutant phenotype; ISO sequence orthology

Genes annotated directly (2):
- Grem1 (gremlin 1, DAN family BMP antagonist): involved in, IEA; ISO
- Phf7 (PHD finger protein 7): involved in, IMP PMID:38430697
